# PMC12594101-NIHMS2120106-supplement-1.pdf-1-OCAB_POU2AF1

Organism: Homo sapiens
Source: Harmonizome dataset Rummagene Transcription Factor Associations 2026
Set type: transcription factor
Association: gene-transcription factor associations from automated text-mining of biomedical literature
Measurement: association by text-mining

Genes (14):
- AKT2 (AKT serine/threonine kinase 2)
- CD79A (CD79a molecule)
- CD79B (CD79b molecule)
- CD81 (CD81 molecule)
- ID3 (inhibitor of DNA binding 3)
- IGH (immunoglobulin heavy locus)
- LYN (LYN proto-oncogene, Src family tyrosine kinase)
- MCL1 (MCL1 apoptosis regulator, BCL2 family member)
- MEF2B (myocyte enhancer factor 2B)
- NCOA3 (nuclear receptor coactivator 3)
- PARP1 (poly(ADP-ribose) polymerase 1)
- RB1 (RB transcriptional corepressor 1)
- SPIB (Spi-B transcription factor)
- TCF3 (transcription factor 3)

Study: PMC12594101
